# TCF20 (transcription factor 20)

Organism: Homo sapiens
Source: ChEA3 tissue library, lymphatic
Content: genes co-expressed with the factor in samples of this tissue

Co-expressed genes (300):
PUM1, SOCS7, KDM3B, MED13, CNNM4, ZNF587, GSK3B, BRPF3, POU2F1, PRPF8, CLASP1, UBN2, AMIGO1, ERCC6, KDM3A, ZNF623, ZNF609, ATXN7L1, ZNF264, EPC2, ZBTB5, NIPBL, ALMS1, TRRAP, HNRNPUL1,
BAZ1B, DCAF16, NCOA1, SP1, KCNA3, CNOT1, CAMSAP1, NIN, MGA, KANSL1, PUM2, NSD1, PI4KA, PALS2, SGPP2, GON4L, SLAIN1, UTS2B, ZNF431, RBM27, DNAH11, KCNH1, AGO1, KLHL24, KDM5A,
USP34, TNKS, FAT2, TRAPPC10, BRWD3, SETD2, UBXN7, SCAF8, HELB, ANKRD17, EPB41, ICE1, ZKSCAN1, RBM33, MTMR3, CEP97, SIN3A, WAPL, TLK2, ARID1A, RNF38, XPO4, TSC1, ARID2, KMT5B,
STK33, CALB1, ZDBF2, TULP4, SART3, PCM1, ASH1L, ASXL2, HUNK, RASEF, BPTF, ZBTB18, SPEN, ELK4, SBK1, MED1, ADNP, CEP350, SMCR8, NUP153, GATAD2B, UBR4, ZBTB37, MDN1, TREML2,
ANKHD1-EIF4EBP3, FAM228B, MSL2, PRRC2C, UBR5, KPNA5, PLCE1, DGKE, ACVR2B, KCNC4, PHF12, TENM4, RP11-287D1.3, MARF1, HP1BP3, KIF1A, BRD3, MAP3K4, VPS53, POM121C, FAF1, ABI2, INO80D, ZNF382, RFX3,
ADCYAP1, UNC80, CBX5, AIG1P1, NEXMIF, CCNT1, GPD2, SENP1, NUP155, ZNF398, TPM3P9, PURB, MED14, ZNF426, RFX7, REPS1, GTF3C4, RALGPS1, EP300, ZNF124, ADAMTSL3, SPATA31G1, GVQW1, CBFA2T2, ARFGEF1,
MTR, FOXJ3, ATP6V0A4, KMT2A, UTP14C, ATP11B, CREBBP, DDX18, PIAS2, SP3, RSPH3, ZNF667, ZBTB34, FSIP2, NRDE2, SSXP10, PRR14L, RP11-47I22.4, MAP3K9, ACOT11, CELSR2, CTD-2339M3.1, RNF169, PRRC2B, SFT2D2,
ZNF510, CPLANE1, TP53TG5, IPO9, KIAA1328, CARF, PHF3, TBC1D32, GNPTAB, VPS13D, TUT4, NF1, RP11-397P13.6, RPRD2, ABLIM1, SF3B3, TMCC1, MIPOL1, DUOX1, SIPA1L3, VCPIP1, POGZ, USP24, FZD3, FRYL,
PSMA6P1, CTD-2206N4.4, PCDHGB3, RP11-404F10.6, RPGRIP1L, CHD6, ASTN2, MEX3C, CDK5RAP2, GEMIN5, XPNPEP3, MSI2, ARHGAP32, TBL1X, EDEM1, RIF1, CCP110, SNRNP200, CYP2D8P, NIPA1, AUTS2, RP11-486B10.4, AFTPH, SETD1B, GRID2IP,
RALGAPB, ETV6, NCKAP5, FEM1A, CCDC30, SNX30, DNAJC21, UHRF2, KDF1, ZNF236, TNKS2, ZNF713, CTD-2207O23.3, ZCCHC2, ATP8A2, SLC15A1, LPO, CDH26, GABPB2, HIVEP1, TRIP12, GTF2I, CHD2, ZNF621, R3HDM1,
SMG1, ASB3, SACK1F, FHIP1A, PAXIP1, TP53BP2, HMGXB4, RTTN, USP7, SMAD4, WDR88, PIK3C3, TRAV23DV6, TTL, RP1-179P9.3, RLIM, RP11-74M13.4, RAD21, RP11-627K11.3, CHD8, HMGN1P2, CILK1, TAF2, KLHL15, IKZF1,
FRK, MAP3K2, GAPDHP49, ANKRD36B, TBC1D20, LARP1, ATP1A3, ASB7, GTF2IRD2P1, BNIPL, HOOK1, TTC3, MYO3A, MAP2, AC021106.1, CTD-3092A11.1, ELF1, PRRG4, POLR3DP1, ETV3, IGHV3-36, KAT6A, STRBP, RP11-201O14.1, ZNF417
